Organism: Drosophila melanogaster
Source: Alliance of Genome Resources curated wild-type expression

Genes expressed here (21):
- Arc1 (Activity-regulated cytoskeleton associated protein 1): (oogenesis stage S12A, RNA in situ) PMID:23545328; (oogenesis stage S11, RNA in situ) PMID:23545328; 9 more
- CG7997 (uncharacterized protein): (adult stage, RNA in situ) PMID:23545328; (oogenesis stage S10, RNA in situ) PMID:23545328; 6 more
- ck (crinkled): (adult stage, immunohistochemistry) PMID:25236597; (oogenesis, immunohistochemistry) PMID:25236597
- Cyp12d1-d (Cytochrome P450 12d1 distal): (oogenesis stage S10A, RNA in situ) PMID:23545328; (oogenesis stage S13, RNA in situ) PMID:23545328; 9 more
- dome (domeless): (oogenesis stage S6, in situ reporter) PMID:12586061; (oogenesis stage S5, in situ reporter) PMID:12586061; 1 more
- EcR (Ecdysone receptor): (oogenesis stage S9, immunohistochemistry) PMID:19350016
- emc (extra macrochaetae): (oogenesis stage S10, RNA in situ) PMID:16026970; (oogenesis stage S10, in situ reporter) PMID:16026970; 1 more
- eya (eyes absent): (oogenesis stage S10A, immunohistochemistry) PMID:20450903; (oogenesis stage S10, in situ reporter) PMID:17420294
- GstE1 (Glutathione S transferase E1): (oogenesis stage S12A, RNA in situ) PMID:23545328; (oogenesis stage S11, RNA in situ) PMID:23545328; 9 more
- hts (hu li tai shao): (oogenesis stage S14, transcript expression) PMID:1340461; (oogenesis stage S13C, transcript expression) PMID:1340461; 11 more
- jim (jim): (oogenesis stage S13D, transcript expression) PMID:10446279; (oogenesis stage S12, immunohistochemistry) PMID:10446279; 30 more
- lama (lamina ancestor): (adult stage, RNA in situ) PMID:23545328; (oogenesis stage S10A, RNA in situ) PMID:23545328; 4 more
- mirr (mirror): (oogenesis stage S13, RNA in situ) PMID:23545328; (adult stage, RNA in situ) PMID:23545328
- path (pathetic): (adult stage, in situ reporter) PMID:12324947; (adult stage, in situ reporter) PMID:21425087; 1 more
- PIG-T (Phosphatidylinositol glycan anchor biosynthesis class T): (oogenesis stage S11, in situ reporter) PMID:12324946; (oogenesis stage S12B, in situ reporter) PMID:12324946; 14 more
- scb (scab): (oogenesis stage S12B, immunohistochemistry) PMID:19035354; (oogenesis stage S13A, immunohistochemistry) PMID:19035354; 11 more
- scramb2 (scramblase 2): (oogenesis stage S11, RNA in situ) PMID:23545328; (oogenesis stage S12A, RNA in situ) PMID:23545328; 9 more
- slbo (slow border cells): (oogenesis stage S10A, in situ reporter) PMID:20450903
- Stat92E (Signal-transducer and activator of transcription protein at 92E): (oogenesis stage S7, immunohistochemistry) PMID:12586061; (oogenesis stage S5, immunohistochemistry) PMID:12586061; 1 more
- Vha16-1 (Vacuolar H[+] ATPase 16kD subunit 1): (oogenesis, immunohistochemistry) PMID:27412523; (adult stage, immunohistochemistry) PMID:27412523
- Vha68-1 (Vacuolar H[+] ATPase 68kD subunit 1): (adult stage, immunohistochemistry) PMID:27412523; (oogenesis, immunohistochemistry) PMID:27412523

Structure: stretch follicle cell
Follicle cell of the germarium that migrates posteriorly and covers the nurse cells during stage 9. There are approximately 50 of these follicle cells that flatten to form a squamous domain over the nurse cells.
Identifier: FBbt:00004908
Synonyms: NCFC; nurse cell follicle cell; nurse follicle cell; squamous follicle cell; stretch cell; stretched follicle cell
Parent terms: is a follicle cell; part of nurse cell associated follicular epithelium
